# Pfeiffer syndrome

Organism: Homo sapiens
Source: DISEASES (Jensen lab), knowledge channel; confidence from 1 to 5

An acrocephalosyndactylia that has material basis in mutations in the FGFR1 and FGFR2 gene which results in premature fusion located in skull.

Genes annotated directly (2):
- FGFR2 (fibroblast growth factor receptor 2): confidence 5, MedlinePlus
- FGFR1 (fibroblast growth factor receptor 1): confidence 5, MedlinePlus

Identifier: DOID:14705
Synonyms: acrocephalosyndactylia type V; acrocephalosyndactyly, type 5; acrocephalosyndactyly, type V; ACS5; ACS V; Noack syndrome
Parent terms: is a autosomal dominant disease; is a acrocephalosyndactylia
